# Benign paroxysmal positional vertigo

Organism: Homo sapiens
Source: Enrichr library Rare Diseases AutoRIF ARCHS4 Predictions
Set type: genes associated with a disease
Resource: https://amp.pharm.mssm.edu/geneshot/

Genes (200):
A1CF, A2M, ABCB11, ABCB4, ABCC2, ABCC6, ABCG5, ABCG8, ACAA1, ACOT12, ACOX2, ACSM2A, ACSM2B, ACSM5, ADH1A, ADH4, ADH6, AFM, AGT, AGXT, AGXT2, AHSG, AKR1C4, ALB, ALDH4A1,
AMBP, AMDHD1, ANG, ANGPTL3, AOX1, APCS, APOA2, APOA5, APOB, APOC1, APOC2, APOC3, APOC4-APOC2, APOF, APOH, APOM, ARG1, ASGR1, ASGR2, ATRN, BAAT, BHMT2, C1RL, C2, C2orf72,
C3, C3P1, C4A, C4B, C4BPA, C4B_2, C5, C6, C8A, C8B, C9, CES1, CFB, CFH, CFHR1, CFHR2, CFHR3, CFHR4, CFHR5, CFI, CP, CPB2, CPN1, CYP2A6, CYP2C8,
CYP2C9, CYP2D6, CYP2E1, CYP4A11, CYP4A22, CYP8B1, DPYS, EHHADH, ENTPD5, EPHX1, F11, F12, F13B, F2, F5, F7, F9, FGA, FGB, FGG, FGL1, FMO3, FMO5, FTCD, G6PC1,
GCKR, GJB1, GLUD1, GLYCTK, GYS2, HAL, HAO1, HAO2, HGD, HGFAC, HNF4A, HNMT, HP, HPD, HPN, HPR, HPX, HRG, HSD17B6, HYAL1, IGFBP1, INHBC, ITIH1, ITIH2, ITIH3,
ITIH4, KNG1, LDHD, LRG1, MAOB, MASP2, MAT1A, MBL2, MLXIPL, MST1, MST1P2, MTND4P20, NR1H4, NR1I2, ORM1, ORM2, OTC, PAH, PC, PCK2, PCSK6, PCYT2, PGLYRP2, PIPOX, PLG,
PLGLB2, POR, PROC, PRODH2, PROS1, RBP4, RBP5, RGN, RP11-903H12.5, RP4-608O15.3, RP5-966M1.6, SAA4, SDS, SEC16B, SELENOP, SEMA4G, SERPINA1, SERPINA11, SERPINA3, SERPINA4, SERPINA5, SERPINA7, SERPINC1, SERPIND1, SERPINF1,
SERPINF2, SLC10A1, SLC13A5, SLC22A1, SLC22A7, SLC25A47, SLC2A2, SLC38A3, SLC39A14, SLCO1B1, SMLR1, SNTB1, TAT, TDO2, TF, TFR2, TM4SF5, TMPRSS6, TMT1A, UGT1A4, UGT2B10, UGT2B4, UGT2B7, UROC1, VTN
